GOBP_MORPHOGENESIS_OF_AN_ENDOTHELIUM
Mus musculus, MSigDB 2026.2.Mm, GO biological process

morphogenesis of an endothelium

Exact source: GO:0003159

Members (22):
- Rhoa (ras homolog family member A)
- Lcn2 (lipocalin 2)
- Ccm2 (cerebral cavernous malformation 2)
- Ctnnb1 (catenin beta 1)
- Cxcr4 (C-X-C motif chemokine receptor 4)
- Cxcl10 (C-X-C motif chemokine ligand 10)
- Nos3 (nitric oxide synthase 3, endothelial cell)
- Fgf1 (fibroblast growth factor 1)
- Alox12 (arachidonate 12-lipoxygenase)
- Spry1 (sprouty RTK signaling antagonist 1)
- Stard13 (StAR related lipid transfer domain containing 13)
- Rbpj (recombination signal binding protein for immunoglobulin kappa J region)
- Rhob (ras homolog family member B)
- Foxp1 (forkhead box P1)
- Dll4 (delta like canonical Notch ligand 4)
- Ehf (ets homologous factor)
- Kdr (kinase insert domain protein receptor)
- Itgax (integrin alpha X)
- Bsg (basigin)
- Adamts12 (ADAM metallopeptidase with thrombospondin type 1 motif 12)
- Acvrl1 (activin A receptor, type II-like 1)
- Csnk2b (casein kinase 2, beta polypeptide)
